aggregated actin cortical patches during mitotic interphase
Schizosaccharomyces pombe, PomBase single-locus phenotype annotations

A physical cellular phenotype observed in the vegetative growth phase of the life cycle in which actin cortical patches cluster together more than normal during interphase of the mitotic cell cycle.

Identifier: FYPO:0007200
Synonyms: aggregated actin cortical patch distribution during mitotic interphase; aggregated actin cortical patch localisation during mitotic interphase; aggregated actin cortical patch localization during mitotic interphase; aggregated actin cortical patches during interphase of mitotic cell cycle; aggregated actin patches during mitotic interphase; aggregated F-actin patches during mitotic interphase
Parent terms: is a aggregated actin cortical patches during vegetative growth

Genes whose perturbation gives this phenotype (1):
- adf1 (cofilin): adf1-1 (amino_acid_mutation, Not assayed or wild type, microscopy) PMID:30201262
